Organism: Homo sapiens
Source: miEAA, TransmiR Transcription factors precursor

microRNAs (1060):
hsa-let-7a-1 hsa-let-7a-2 hsa-let-7c hsa-let-7d hsa-let-7f-1 hsa-let-7g hsa-let-7i hsa-mir-1-1 hsa-mir-1-2 hsa-mir-100 hsa-mir-101-1 hsa-mir-101-2 hsa-mir-10392 hsa-mir-10393 hsa-mir-10394 hsa-mir-10395 hsa-mir-10396a hsa-mir-10397 hsa-mir-10398 hsa-mir-10399 hsa-mir-103a-1 hsa-mir-103a-2 hsa-mir-103b-1 hsa-mir-10400 hsa-mir-10523
hsa-mir-10525 hsa-mir-10526 hsa-mir-106b hsa-mir-107 hsa-mir-10a hsa-mir-11399 hsa-mir-1178 hsa-mir-1179 hsa-mir-1180 hsa-mir-1182 hsa-mir-1183 hsa-mir-1184-1 hsa-mir-1200 hsa-mir-1204 hsa-mir-1205 hsa-mir-1206 hsa-mir-1207 hsa-mir-1208 hsa-mir-12119 hsa-mir-12122 hsa-mir-12124 hsa-mir-12126 hsa-mir-12127 hsa-mir-12130 hsa-mir-12133
hsa-mir-12136 hsa-mir-1225 hsa-mir-1226 hsa-mir-1227 hsa-mir-1229 hsa-mir-1234 hsa-mir-1236 hsa-mir-1237 hsa-mir-1238 hsa-mir-124-1 hsa-mir-1244-1 hsa-mir-1244-2 hsa-mir-1248 hsa-mir-1249 hsa-mir-1255a hsa-mir-1255b-2 hsa-mir-1256 hsa-mir-125b-1 hsa-mir-125b-2 hsa-mir-126 hsa-mir-1260b hsa-mir-1262 hsa-mir-1267 hsa-mir-1270 hsa-mir-1271
hsa-mir-1272 hsa-mir-1273h hsa-mir-1278 hsa-mir-128-1 hsa-mir-128-2 hsa-mir-1281 hsa-mir-1282 hsa-mir-1284 hsa-mir-1287 hsa-mir-1288 hsa-mir-1290 hsa-mir-1292 hsa-mir-1294 hsa-mir-1295b hsa-mir-1296 hsa-mir-1302-1 hsa-mir-1302-10 hsa-mir-1302-11 hsa-mir-1302-2 hsa-mir-1302-3 hsa-mir-1302-4 hsa-mir-1302-6 hsa-mir-1302-8 hsa-mir-1302-9 hsa-mir-1303
hsa-mir-1304 hsa-mir-1306 hsa-mir-1307 hsa-mir-130b hsa-mir-133a-1 hsa-mir-133a-2 hsa-mir-1343 hsa-mir-139 hsa-mir-141 hsa-mir-142 hsa-mir-143 hsa-mir-144 hsa-mir-145 hsa-mir-1469 hsa-mir-146a hsa-mir-146b hsa-mir-147b hsa-mir-148b hsa-mir-150 hsa-mir-151a hsa-mir-152 hsa-mir-153-1 hsa-mir-153-2 hsa-mir-1537 hsa-mir-1538
hsa-mir-1539 hsa-mir-155 hsa-mir-15a hsa-mir-15b hsa-mir-16-1 hsa-mir-16-2 hsa-mir-17 hsa-mir-181a-1 hsa-mir-181a-2 hsa-mir-181b-1 hsa-mir-181b-2 hsa-mir-181c hsa-mir-181d hsa-mir-182 hsa-mir-1825 hsa-mir-1827 hsa-mir-1843 hsa-mir-185 hsa-mir-186 hsa-mir-187 hsa-mir-188 hsa-mir-18a hsa-mir-1908 hsa-mir-191 hsa-mir-1910
hsa-mir-1913 hsa-mir-1914 hsa-mir-193a hsa-mir-194-1 hsa-mir-196a-1 hsa-mir-196a-2 hsa-mir-196b hsa-mir-1972-1 hsa-mir-1972-2 hsa-mir-1976 hsa-mir-198 hsa-mir-199a-2 hsa-mir-19a hsa-mir-19b-1 hsa-mir-200c hsa-mir-204 hsa-mir-205 hsa-mir-2052 hsa-mir-20a hsa-mir-21 hsa-mir-2110 hsa-mir-2115 hsa-mir-2116 hsa-mir-215 hsa-mir-217
hsa-mir-219a-1 hsa-mir-219a-2 hsa-mir-22 hsa-mir-223 hsa-mir-2276 hsa-mir-2277 hsa-mir-2278 hsa-mir-2355 hsa-mir-23a hsa-mir-23b hsa-mir-24-1 hsa-mir-24-2 hsa-mir-2467 hsa-mir-25 hsa-mir-2681 hsa-mir-26a-1 hsa-mir-26a-2 hsa-mir-26b hsa-mir-27a hsa-mir-27b hsa-mir-28 hsa-mir-2861 hsa-mir-2909 hsa-mir-29b-2 hsa-mir-29c
hsa-mir-301a hsa-mir-301b hsa-mir-302f hsa-mir-3064 hsa-mir-30b hsa-mir-30c-1 hsa-mir-30c-2 hsa-mir-30d hsa-mir-30e hsa-mir-3115 hsa-mir-3121 hsa-mir-3122 hsa-mir-3124 hsa-mir-3126 hsa-mir-3128 hsa-mir-3130-2 hsa-mir-3134 hsa-mir-3135a hsa-mir-3136 hsa-mir-3137 hsa-mir-3138 hsa-mir-3139 hsa-mir-3140 hsa-mir-3141 hsa-mir-3142
hsa-mir-3143 hsa-mir-3145 hsa-mir-3146 hsa-mir-3148 hsa-mir-3150a hsa-mir-3150b hsa-mir-3151 hsa-mir-3153 hsa-mir-3155a hsa-mir-3155b hsa-mir-3157 hsa-mir-3158-1 hsa-mir-3159 hsa-mir-3160-1 hsa-mir-3160-2 hsa-mir-3161 hsa-mir-3162 hsa-mir-3163 hsa-mir-3164 hsa-mir-3165 hsa-mir-3166 hsa-mir-3171 hsa-mir-3173 hsa-mir-3174 hsa-mir-3175
hsa-mir-3176 hsa-mir-3177 hsa-mir-3178 hsa-mir-3180-1 hsa-mir-3180-2 hsa-mir-3180-3 hsa-mir-3180-4 hsa-mir-3180-5 hsa-mir-3181 hsa-mir-3183 hsa-mir-3184 hsa-mir-3185 hsa-mir-3187 hsa-mir-3188 hsa-mir-3189 hsa-mir-3190 hsa-mir-3191 hsa-mir-3192 hsa-mir-3194 hsa-mir-3198-1 hsa-mir-3198-2 hsa-mir-3199-1 hsa-mir-3199-2 hsa-mir-32 hsa-mir-3202-1
hsa-mir-3202-2 hsa-mir-320a hsa-mir-320b-1 hsa-mir-320b-2 hsa-mir-320c-1 hsa-mir-320e hsa-mir-326 hsa-mir-330 hsa-mir-335 hsa-mir-338 hsa-mir-339 hsa-mir-33b hsa-mir-340 hsa-mir-342 hsa-mir-345 hsa-mir-34a hsa-mir-34b hsa-mir-34c hsa-mir-3529 hsa-mir-3605 hsa-mir-3609 hsa-mir-361 hsa-mir-3610 hsa-mir-3611 hsa-mir-3613
hsa-mir-3614 hsa-mir-3615 hsa-mir-3618 hsa-mir-3620 hsa-mir-3621 hsa-mir-3648-2 hsa-mir-3649 hsa-mir-3652 hsa-mir-3654 hsa-mir-3655 hsa-mir-3657 hsa-mir-365b hsa-mir-3660 hsa-mir-3662 hsa-mir-3666 hsa-mir-3667 hsa-mir-3670-1 hsa-mir-3670-2 hsa-mir-3670-3 hsa-mir-3671 hsa-mir-3675 hsa-mir-3677 hsa-mir-3678 hsa-mir-3679 hsa-mir-3680-1
hsa-mir-3680-2 hsa-mir-3684 hsa-mir-3686 hsa-mir-3688-2 hsa-mir-3689a hsa-mir-3689b hsa-mir-3689c hsa-mir-3689d-1 hsa-mir-3689d-2 hsa-mir-3689e hsa-mir-3689f hsa-mir-3690-1 hsa-mir-3690-2 hsa-mir-3691 hsa-mir-3692 hsa-mir-3714 hsa-mir-371a hsa-mir-372 hsa-mir-373 hsa-mir-378d-2 hsa-mir-378e hsa-mir-378j hsa-mir-3907 hsa-mir-3908 hsa-mir-3909
hsa-mir-3910-2 hsa-mir-3913-1 hsa-mir-3913-2 hsa-mir-3916 hsa-mir-3917 hsa-mir-3921 hsa-mir-3922 hsa-mir-3925 hsa-mir-3926-1 hsa-mir-3928 hsa-mir-3929 hsa-mir-3936 hsa-mir-3940 hsa-mir-3941 hsa-mir-3942 hsa-mir-3943 hsa-mir-3945 hsa-mir-3960 hsa-mir-3972 hsa-mir-3973 hsa-mir-3975 hsa-mir-3978 hsa-mir-423 hsa-mir-424 hsa-mir-425
hsa-mir-4252 hsa-mir-4256 hsa-mir-4257 hsa-mir-4258 hsa-mir-4260 hsa-mir-4263 hsa-mir-4267 hsa-mir-4269 hsa-mir-4270 hsa-mir-4271 hsa-mir-4276 hsa-mir-4278 hsa-mir-4280 hsa-mir-4281 hsa-mir-4282 hsa-mir-4285 hsa-mir-4287 hsa-mir-4289 hsa-mir-4290 hsa-mir-4291 hsa-mir-4292 hsa-mir-4293 hsa-mir-4295 hsa-mir-4296 hsa-mir-4302
hsa-mir-4306 hsa-mir-4308 hsa-mir-4310 hsa-mir-4312 hsa-mir-4315-1 hsa-mir-4315-2 hsa-mir-4316 hsa-mir-4317 hsa-mir-4319 hsa-mir-4320 hsa-mir-4322 hsa-mir-4324 hsa-mir-4326 hsa-mir-4330 hsa-mir-4420 hsa-mir-4422 hsa-mir-4424 hsa-mir-4425 hsa-mir-4427 hsa-mir-4434 hsa-mir-4435-1 hsa-mir-4435-2 hsa-mir-4436b-1 hsa-mir-4437 hsa-mir-4439
hsa-mir-4440 hsa-mir-4441 hsa-mir-4442 hsa-mir-4443 hsa-mir-4444-1 hsa-mir-4444-2 hsa-mir-4445 hsa-mir-4446 hsa-mir-4448 hsa-mir-4449 hsa-mir-4450 hsa-mir-4451 hsa-mir-4452 hsa-mir-4453 hsa-mir-4457 hsa-mir-4458 hsa-mir-4462 hsa-mir-4467 hsa-mir-4469 hsa-mir-4471 hsa-mir-4473 hsa-mir-4474 hsa-mir-4476 hsa-mir-4477b hsa-mir-4480
hsa-mir-4482 hsa-mir-4485 hsa-mir-4487 hsa-mir-4489 hsa-mir-4493 hsa-mir-4496 hsa-mir-4497 hsa-mir-4498 hsa-mir-4499 hsa-mir-449a hsa-mir-449b hsa-mir-449c hsa-mir-4500 hsa-mir-4503 hsa-mir-4505 hsa-mir-4506 hsa-mir-4508 hsa-mir-4511 hsa-mir-4512 hsa-mir-4513 hsa-mir-4514 hsa-mir-4515 hsa-mir-4517 hsa-mir-4518 hsa-mir-4519
hsa-mir-451a hsa-mir-4520-1 hsa-mir-4520-2 hsa-mir-4521 hsa-mir-4522 hsa-mir-4523 hsa-mir-4524a hsa-mir-4524b hsa-mir-4526 hsa-mir-4529 hsa-mir-4530 hsa-mir-4531 hsa-mir-4533 hsa-mir-4536-1 hsa-mir-4536-2 hsa-mir-454 hsa-mir-4540 hsa-mir-4633 hsa-mir-4636 hsa-mir-4638 hsa-mir-4639 hsa-mir-4640 hsa-mir-4642 hsa-mir-4644 hsa-mir-4645
hsa-mir-4646 hsa-mir-4647 hsa-mir-4648 hsa-mir-4649 hsa-mir-4651 hsa-mir-4655 hsa-mir-4657 hsa-mir-4658 hsa-mir-4659a hsa-mir-4659b hsa-mir-4660 hsa-mir-4662b hsa-mir-4663 hsa-mir-4665 hsa-mir-4667 hsa-mir-4669 hsa-mir-4670 hsa-mir-4671 hsa-mir-4672 hsa-mir-4673 hsa-mir-4675 hsa-mir-4676 hsa-mir-4677 hsa-mir-4680 hsa-mir-4681
hsa-mir-4682 hsa-mir-4683 hsa-mir-4684 hsa-mir-4685 hsa-mir-4687 hsa-mir-4688 hsa-mir-4690 hsa-mir-4691 hsa-mir-4695 hsa-mir-4698 hsa-mir-4699 hsa-mir-4700 hsa-mir-4703 hsa-mir-4705 hsa-mir-4706 hsa-mir-4707 hsa-mir-4709 hsa-mir-4710 hsa-mir-4711 hsa-mir-4712 hsa-mir-4713 hsa-mir-4715 hsa-mir-4716 hsa-mir-4717 hsa-mir-4720
hsa-mir-4721 hsa-mir-4722 hsa-mir-4723 hsa-mir-4725 hsa-mir-4726 hsa-mir-4728 hsa-mir-4729 hsa-mir-4730 hsa-mir-4731 hsa-mir-4732 hsa-mir-4733 hsa-mir-4734 hsa-mir-4736 hsa-mir-4738 hsa-mir-4740 hsa-mir-4741 hsa-mir-4744 hsa-mir-4745 hsa-mir-4747 hsa-mir-4748 hsa-mir-4750 hsa-mir-4751 hsa-mir-4752 hsa-mir-4753 hsa-mir-4754
hsa-mir-4755 hsa-mir-4757 hsa-mir-4759 hsa-mir-4761 hsa-mir-4764 hsa-mir-4765 hsa-mir-4766 hsa-mir-4767 hsa-mir-4771-2 hsa-mir-4772 hsa-mir-4773-1 hsa-mir-4774 hsa-mir-4775 hsa-mir-4777 hsa-mir-4779 hsa-mir-4781 hsa-mir-4782 hsa-mir-4784 hsa-mir-4785 hsa-mir-4786 hsa-mir-4787 hsa-mir-4789 hsa-mir-4791 hsa-mir-4793 hsa-mir-4794
hsa-mir-4795 hsa-mir-4796 hsa-mir-4797 hsa-mir-4799 hsa-mir-4800 hsa-mir-4802 hsa-mir-4804 hsa-mir-484 hsa-mir-486-1 hsa-mir-486-2 hsa-mir-489 hsa-mir-492 hsa-mir-4999 hsa-mir-499a hsa-mir-5001 hsa-mir-5002 hsa-mir-5003 hsa-mir-5004 hsa-mir-5009 hsa-mir-5010 hsa-mir-5011 hsa-mir-503 hsa-mir-5047 hsa-mir-508 hsa-mir-5087
hsa-mir-5088 hsa-mir-5089 hsa-mir-509-1 hsa-mir-509-2 hsa-mir-509-3 hsa-mir-5090 hsa-mir-5091 hsa-mir-5092 hsa-mir-5093 hsa-mir-5094 hsa-mir-511 hsa-mir-5187 hsa-mir-5188 hsa-mir-5189 hsa-mir-5190 hsa-mir-5191 hsa-mir-5192 hsa-mir-5193 hsa-mir-5194 hsa-mir-5196 hsa-mir-532 hsa-mir-544b hsa-mir-548a-2 hsa-mir-548a-3 hsa-mir-548aa-2
hsa-mir-548ac hsa-mir-548ae-2 hsa-mir-548ah hsa-mir-548al hsa-mir-548ao hsa-mir-548ap hsa-mir-548aq hsa-mir-548ar hsa-mir-548at hsa-mir-548au hsa-mir-548aw hsa-mir-548ax hsa-mir-548ay hsa-mir-548b hsa-mir-548ba hsa-mir-548bb hsa-mir-548bc hsa-mir-548c hsa-mir-548d-1 hsa-mir-548d-2 hsa-mir-548e hsa-mir-548f-2 hsa-mir-548h-2 hsa-mir-548h-5 hsa-mir-548j
hsa-mir-548k hsa-mir-548l hsa-mir-548o-2 hsa-mir-548p hsa-mir-548s hsa-mir-548u hsa-mir-548v hsa-mir-548w hsa-mir-548x-2 hsa-mir-548z hsa-mir-550a-1 hsa-mir-550a-2 hsa-mir-551a hsa-mir-551b hsa-mir-553 hsa-mir-554 hsa-mir-555 hsa-mir-5571 hsa-mir-5572 hsa-mir-5579 hsa-mir-558 hsa-mir-5581 hsa-mir-5582 hsa-mir-5583-1 hsa-mir-5583-2
hsa-mir-5584 hsa-mir-5585 hsa-mir-5586 hsa-mir-5587 hsa-mir-5590 hsa-mir-5591 hsa-mir-568 hsa-mir-5684 hsa-mir-5687 hsa-mir-5689 hsa-mir-569 hsa-mir-5690 hsa-mir-5692c-2 hsa-mir-5694 hsa-mir-5696 hsa-mir-5697 hsa-mir-5698 hsa-mir-5702 hsa-mir-5703 hsa-mir-5706 hsa-mir-576 hsa-mir-578 hsa-mir-5787 hsa-mir-579 hsa-mir-580
hsa-mir-581 hsa-mir-582 hsa-mir-583 hsa-mir-584 hsa-mir-586 hsa-mir-589 hsa-mir-590 hsa-mir-591 hsa-mir-592 hsa-mir-593 hsa-mir-595 hsa-mir-596 hsa-mir-597 hsa-mir-601 hsa-mir-603 hsa-mir-604 hsa-mir-606 hsa-mir-607 hsa-mir-6070 hsa-mir-6074 hsa-mir-6075 hsa-mir-6076 hsa-mir-6077 hsa-mir-6078 hsa-mir-6079
hsa-mir-6080 hsa-mir-6081 hsa-mir-6086 hsa-mir-6089-1 hsa-mir-6089-2 hsa-mir-609 hsa-mir-6090 hsa-mir-611 hsa-mir-612 hsa-mir-6124 hsa-mir-6125 hsa-mir-6127 hsa-mir-613 hsa-mir-6132 hsa-mir-6133 hsa-mir-615 hsa-mir-616 hsa-mir-6165 hsa-mir-617 hsa-mir-618 hsa-mir-619 hsa-mir-620 hsa-mir-621 hsa-mir-623 hsa-mir-625
hsa-mir-627 hsa-mir-628 hsa-mir-629 hsa-mir-632 hsa-mir-634 hsa-mir-635 hsa-mir-636 hsa-mir-637 hsa-mir-638 hsa-mir-639 hsa-mir-640 hsa-mir-641 hsa-mir-642a hsa-mir-642b hsa-mir-643 hsa-mir-644a hsa-mir-647 hsa-mir-648 hsa-mir-649 hsa-mir-6499 hsa-mir-6501 hsa-mir-6502 hsa-mir-6503 hsa-mir-6504 hsa-mir-6505
hsa-mir-6506 hsa-mir-6507 hsa-mir-6508 hsa-mir-6509 hsa-mir-6510 hsa-mir-6511a-1 hsa-mir-6511b-1 hsa-mir-6512 hsa-mir-6513 hsa-mir-6514 hsa-mir-6515 hsa-mir-6516 hsa-mir-652 hsa-mir-6529 hsa-mir-653 hsa-mir-658 hsa-mir-659 hsa-mir-661 hsa-mir-663a hsa-mir-664a hsa-mir-670 hsa-mir-671 hsa-mir-6716 hsa-mir-6717 hsa-mir-6718
hsa-mir-6720 hsa-mir-6721 hsa-mir-6722 hsa-mir-6728 hsa-mir-6730 hsa-mir-6731 hsa-mir-6732 hsa-mir-6733 hsa-mir-6734 hsa-mir-6735 hsa-mir-6737 hsa-mir-6738 hsa-mir-6740 hsa-mir-6741 hsa-mir-6742 hsa-mir-6743 hsa-mir-6747 hsa-mir-6749 hsa-mir-6750 hsa-mir-6751 hsa-mir-6752 hsa-mir-6753 hsa-mir-6754 hsa-mir-6755 hsa-mir-6756
hsa-mir-6757 hsa-mir-6758 hsa-mir-6759 hsa-mir-6760 hsa-mir-6761 hsa-mir-6762 hsa-mir-6763 hsa-mir-6764 hsa-mir-6766 hsa-mir-6769a hsa-mir-6769b hsa-mir-6770-1 hsa-mir-6770-3 hsa-mir-6771 hsa-mir-6772 hsa-mir-6773 hsa-mir-6774 hsa-mir-6776 hsa-mir-6777 hsa-mir-6779 hsa-mir-6780b hsa-mir-6781 hsa-mir-6782 hsa-mir-6783 hsa-mir-6784
hsa-mir-6785 hsa-mir-6786 hsa-mir-6787 hsa-mir-6788 hsa-mir-6789 hsa-mir-6790 hsa-mir-6791 hsa-mir-6792 hsa-mir-6793 hsa-mir-6794 hsa-mir-6796 hsa-mir-6797 hsa-mir-6798 hsa-mir-6799 hsa-mir-6800 hsa-mir-6801 hsa-mir-6802 hsa-mir-6803 hsa-mir-6804 hsa-mir-6805 hsa-mir-6806 hsa-mir-6807 hsa-mir-6809 hsa-mir-6810 hsa-mir-6812
hsa-mir-6813 hsa-mir-6815 hsa-mir-6816 hsa-mir-6819 hsa-mir-6821 hsa-mir-6822 hsa-mir-6823 hsa-mir-6824 hsa-mir-6825 hsa-mir-6826 hsa-mir-6827 hsa-mir-6829 hsa-mir-6830 hsa-mir-6831 hsa-mir-6832 hsa-mir-6833 hsa-mir-6834 hsa-mir-6835 hsa-mir-6836 hsa-mir-6837 hsa-mir-6838 hsa-mir-6840 hsa-mir-6842 hsa-mir-6843 hsa-mir-6844
hsa-mir-6845 hsa-mir-6847 hsa-mir-6848 hsa-mir-6849 hsa-mir-6850 hsa-mir-6851 hsa-mir-6852 hsa-mir-6853 hsa-mir-6854 hsa-mir-6855 hsa-mir-6856 hsa-mir-6859-1 hsa-mir-6859-3 hsa-mir-6862-1 hsa-mir-6862-2 hsa-mir-6863 hsa-mir-6864 hsa-mir-6865 hsa-mir-6866 hsa-mir-6867 hsa-mir-6868 hsa-mir-6869 hsa-mir-6870 hsa-mir-6873 hsa-mir-6874
hsa-mir-6875 hsa-mir-6876 hsa-mir-6877 hsa-mir-6878 hsa-mir-6879 hsa-mir-6880 hsa-mir-6881 hsa-mir-6882 hsa-mir-6884 hsa-mir-6885 hsa-mir-6887 hsa-mir-6889 hsa-mir-6890 hsa-mir-6891 hsa-mir-6893 hsa-mir-6894 hsa-mir-6895 hsa-mir-7-1 hsa-mir-7-2 hsa-mir-7-3 hsa-mir-708 hsa-mir-7106 hsa-mir-7107 hsa-mir-7108 hsa-mir-7109
hsa-mir-7110 hsa-mir-7112 hsa-mir-7113 hsa-mir-7114 hsa-mir-7150 hsa-mir-7152 hsa-mir-7156 hsa-mir-7161 hsa-mir-718 hsa-mir-744 hsa-mir-759 hsa-mir-760 hsa-mir-761 hsa-mir-765 hsa-mir-769 hsa-mir-770 hsa-mir-7702 hsa-mir-7703 hsa-mir-7705 hsa-mir-7843 hsa-mir-7844 hsa-mir-7845 hsa-mir-7847 hsa-mir-7848 hsa-mir-7850
hsa-mir-7851 hsa-mir-7852 hsa-mir-7853 hsa-mir-7854 hsa-mir-7855 hsa-mir-7856 hsa-mir-7973-2 hsa-mir-7974 hsa-mir-7976 hsa-mir-7978 hsa-mir-8053 hsa-mir-8055 hsa-mir-8057 hsa-mir-8059 hsa-mir-8061 hsa-mir-8063 hsa-mir-8066 hsa-mir-8072 hsa-mir-8073 hsa-mir-8074 hsa-mir-8075 hsa-mir-8077 hsa-mir-8078 hsa-mir-8080 hsa-mir-8083
hsa-mir-8085 hsa-mir-8086 hsa-mir-8089 hsa-mir-8485 hsa-mir-874 hsa-mir-9-1 hsa-mir-9-2 hsa-mir-9-3 hsa-mir-922 hsa-mir-924 hsa-mir-92a-1 hsa-mir-92b hsa-mir-93 hsa-mir-933 hsa-mir-935 hsa-mir-938 hsa-mir-939 hsa-mir-940 hsa-mir-941-1 hsa-mir-941-2 hsa-mir-941-3 hsa-mir-941-4 hsa-mir-941-5 hsa-mir-942 hsa-mir-943
hsa-mir-944 hsa-mir-95 hsa-mir-9500 hsa-mir-9718 hsa-mir-9898 hsa-mir-9900 hsa-mir-9902-1 hsa-mir-9902-2 hsa-mir-9983 hsa-mir-99a

microRNA set: SPI1
